# SALL3 (spalt like transcription factor 3)

Organism: Homo sapiens
Source: ChIP-Atlas target genes
Method: ChIP-seq peaks within 1 kb of the transcription start site, averaged over public experiments; at most 1,000 genes are listed

Genes ranked by mean peak score (242):
KMT2A, SLC30A1, SLC44A2, MT2A, MTRNR2L2, RCAN1, MT1X, MT1F, MT1E, MTRNR2L8, PHIP, ATP8B1, FAM13C, MT1H, RASEF, HSPE1-MOB4, HSPE1, HSPD1, DRAP1, C11orf68, CLVS2, ERBIN, LAMA2, FADS2, ZNF76,
HDGF, NOX4, LEMD2, MACROD1, PDAP1, BUD31, C14orf39, DLEU7, LAYN, SACK1B, UBC, ASTN1, SP3, ACBD6, LPP, CDK18, NR3C1, NOTCH2NLC, NOTCH2, RNF38, DCDC2C, CTNNB1, RNASEH2B, PGAP4, MALL,
CAMK4, SPRED1, ROR1, STX11, AKT3, OSBPL9, LRRK2, DIPK2A, PPP3CA, TUT7, RMP64, HTR1D, DZIP3, CIP2A, MKX, LHCGR, USP9X, NOTCH2NLB, DEPDC1B, CNTNAP3B, CNTNAP3, TNFSF11, EIF2D, NOTCH2NLA, TRAM1L1,
VGLL3, PAM, GKAP1, GADD45G, FAM120B, E2F7, SELENOT, PDK3, LAD1, ZC3HAV1L, PDE1C, FLT3, ARHGEF5, ANKRD36C, PRRG4, NRCAM, LRP6, CHN1, UBE3C, CDC50B, NUS1, MMP28, ATL1, ARHGAP28, SLC25A51,
YWHAB, SYPL2, ITGB3BP, EFCAB7, SPRYD7, PEX3, DAB1, ADAT2, RBMS1, NDUFAF6, RALYL, PLPP2, BRWD1, ANKRD18B, TAFA4, PALD1, BFSP1, RBM20, ORC2, NIPAL2, MSRB3, MAST4, CAMTA1, ANKRD36B, TLL1,
PKN2, PDZRN4, CTDSPL2, JCAD, HTR7, SEC24D, PLEKHA3, GLS, ZNF384, SLC25A6, FGF13, CDH7, ZFP64, UBR5, RIMS2, B4GALNT1, ARFGEF1, MFSD6, CLMN, CERKL, B3GALNT1, SGK3, PRUNE2, PLPP1, PLEKHA7,
AMER2, TNC, STX6, STX18, NTAQ1, LRIG3, EIF4ENIF1, NAALAD2, MTRR, SANBR, FASTKD3, SLC35F4, MARK1, DIPK1A, PELI2, CTTNBP2, TANC1, NUDT4B, MOB1B, GLI3, EMB, EDARADD, CCDC102A, TARS3, C1orf115,
PHAF1, TSEN15, KEAP1, HPS3, PROKR1, KMT5B, CDK17, SCRN3, CIRSR, ADCY6, TRIM38, SLC18B1, UGGT2, ANKS1B, CAPN7, YBEY, TMEM117, SLC12A2, PHACTR2, NWD2, NME6, MCM3AP, SLC37A2, FFAR4, CHRNB4,
NCOA7, CLEC14A, KIF21A, DYNLL1, C4orf36, TM2D1, RNF217, RCOR1, PAQR9, LPL, GGH, ZNF184, USP40, MTHFD1L, ZNF25, ZFYVE16, PLEKHF2, GPR135, ARHGAP5, NIBAN1, NANS, JMJD1C, GRAMD2B, FAM47E-STBD1, FAM47E,
FAM171B, PTBP3, PDGFD, PARVA, KLHL12, ERAP1, MPC1, CDR2, ZER1, RIMBP3C, RIMBP3B, ATG10, VWA8, NR2C1, AIFM2, ELF2, ATAD2
